Organism: Homo sapiens
Source: Harmonizome dataset Reactome Pathways
Set type: pathway
Association: protein-pathway associations from curated pathways
Measurement: association by literature curation

Genes (20):
- LMBRD1 (LMBR1 domain containing 1)
- ABCD4 (ATP binding cassette subfamily D member 4)
- MTR (5-methyltetrahydrofolate-homocysteine methyltransferase)
- MMADHC (metabolism of cobalamin associated D)
- PRSS3 (serine protease 3)
- TCN1 (transcobalamin 1)
- PRSS1 (serine protease 1)
- AMN (amnion associated transmembrane protein)
- CTRB2 (chymotrypsinogen B2)
- CUBN (cubilin)
- MMAA (metabolism of cobalamin associated A)
- MTRR (5-methyltetrahydrofolate-homocysteine methyltransferase reductase)
- MMAB (metabolism of cobalamin associated B)
- MMUT (methylmalonyl-CoA mutase)
- MMACHC (metabolism of cobalamin associated C)
- CD320 (CD320 molecule)
- TCN2 (transcobalamin 2)
- CBLIF (cobalamin binding intrinsic factor)
- ABCC1 (ATP binding cassette subfamily C member 1 (ABCC1 blood group))
- CTRB1 (chymotrypsinogen B1)

Gene list: Cobalamin (Cbl, vitamin B12) transport and metabolism
Link: http://www.reactome.org/PathwayBrowser/#/R-HSA-196741
